# peptidyl-lysine deacetylation

Organism: Homo sapiens
Source: miEAA, miRPathDB GO Biological process mature

microRNAs (3):
hsa-miR-22-3p, hsa-miR-675-5p, hsa-miR-9-5p
